Yaba-like disease virus 134R protein (gene: 134R)
Homo sapiens, Enrichr library Virus-Host PPI P-HIPSTer 2020

Set type: human proteins that interact, or are predicted to interact, with a virus or viral protein
Resource: http://phipster.org/

Genes (44):
IL20RA, CUL1, UBC, HSPA5, APP, STAT3, YWHAE, SQSTM1, PIK3R1, TLN1, PTK2, SUMO1, EZR, CTNNB1, APC, MSN, UBD, SFN, ARL1, YWHAB, GRB2, ST13, CALM1, PXN, SPTAN1,
EP300, YWHAQ, CDK2, RAD23B, BAG3, SHROOM1, BRD4, FN1, STAT1, YWHAZ, ARF6, YWHAG, IL20, HSPA4, ARL2, IGF1R, YWHAH, SRC, SUMO2
